# SHREC complex

Organism: Candida parapsilosis CDC317
Source: Gene Ontology annotations
Aspect: cellular component
Evidence codes: IEA electronic annotation

A histone deacetylase complex that contains a core of four proteins -- Clr1, Clr2, Clr3, and Mit1 in fission yeast -- and localizes to all heterochromatic regions in the genome as well as some euchromatic sites. The complex is involved in regulating nucleosome positioning to assemble higher-order chromatin structures.

Genes annotated directly (1):
- HDA1 (histone deacetylase): part of, IEA

Identifier: GO:0070824
Synonyms: Snf2/HDAC containing repressor complex; Snf2/Hdac repressive complex
Parent terms: is a NuRD complex
